Organism: Mus musculus
Source: miEAA, GO Annotations indirect mature

microRNAs (22):
- mmu-miR-374b-5p
- mmu-miR-686
- mmu-miR-3102-3p
- mmu-miR-24-3p
- mmu-miR-497a-5p
- mmu-miR-15a-5p
- mmu-miR-15b-5p
- mmu-miR-16-5p
- mmu-miR-322-5p
- mmu-miR-449a-5p
- mmu-miR-26b-5p
- mmu-miR-491-5p
- mmu-miR-1907
- mmu-miR-30e-5p
- mmu-miR-3093-5p
- mmu-miR-328-3p
- mmu-miR-195a-5p
- mmu-miR-324-3p
- mmu-miR-1192
- mmu-miR-129-5p
- mmu-miR-7b-5p
- mmu-miR-495-3p

microRNA set: T cell receptor V(D)J recombination (GO:0033153)
